Organism: Homo sapiens
Source: miEAA, miRTarBase mature

microRNAs (9):
hsa-miR-3675-5p, hsa-miR-432-3p, hsa-miR-6716-5p, hsa-miR-1193, hsa-miR-486-3p, hsa-miR-4253, hsa-miR-6862-5p, hsa-miR-132-3p, hsa-miR-3622b-5p

microRNA set: SYNDIG1L
